pre-snoRNP complex
Candida albicans SC5314, Gene Ontology annotations

A ribonucleoprotein complex that contains a precursor small nucleolar RNA (pre-snoRNA) and associated proteins, and forms during small nucleolar ribonucleoprotein complex (snoRNP) assembly. Pre-snoRNP complexes may contain proteins not found in the corresponding mature snoRNP complexes.

Identifier: GO:0070761
Synonyms: pre-small nucleolar ribonucleoprotein complex
Parent terms: is a ribonucleoprotein complex
Aspect: cellular component
Evidence codes: IBA biological aspect of ancestor

Genes annotated directly (2):
- CAALFM_C207040WA (uncharacterized protein): part of, IBA
- HIT1 (Hit1p): part of, IBA
